# regulation of cell migration

Organism: Bos taurus
Source: Gene Ontology annotations
Aspect: biological process
Further genes annotated only to more specific terms: 414
Evidence codes: IBA biological aspect of ancestor; IDA direct assay; IEA electronic annotation; ISS sequence or structural similarity

Any process that modulates the frequency, rate or extent of cell migration.

Genes annotated directly (8):
- AKT1 (AKT serine/threonine kinase 1): involved in, IEA; ISS
- DOCK10 (dedicator of cytokinesis 10): involved in, IBA; IEA
- PLXND1 (plexin D1): involved in, IBA; IEA
- RAC1 (Rac family small GTPase 1): involved in, IEA; ISS; IBA
- RHOA (ras homolog family member A): involved in, ISS; IEA
- SST (somatostatin): involved in, IBA; ISS
- TBCCD1 (TBCC domain containing 1): involved in, ISS; IEA
- TMIGD1 (transmembrane and immunoglobulin domain containing 1): involved in, IEA; ISS

Genes annotated directly: involved in, IEA (25):
ADGRG3, CRKL, CXCR4, EPHA2, KIF2A, LAMA1, LAMA2, LAMA3, LAMA4, LAMA5, LDB1, MACF1, MGAT3, NEXN, NOTCH1, PLEKHG3, PLXNA2, RHOB, SRCIN1, SRGAP2, TEK, THY1, TNN, TNR, TTBK2

Genes annotated directly: involved in, IBA (26):
A0A3Q1LTD7, AMOT, AMOTL1, AMOTL2, CORT, FGF1, FGF10, FGF16, FGF17, FGF18, FGF19, FGF2, FGF20, FGF22, FGF23, FGF3, FGF4, FGF5, FGF6, FGF7, FGF8, PLXNA1, PLXNA3, PLXNB1, TMSB10,
TMSB4

Genes annotated directly: involved in, ISS (7):
KRT5, FUT6, HACE1, CDK5, CYRIB, ROCK1, LMO4

Complexes and other annotated entities (1):
- Tenascin-X complex: involved in, IDA PMID:24821840

Identifier: GO:0030334
Parent terms: is a regulation of cell motility
Regulates: regulates cell migration
Child terms with annotated genes: regulation of leukocyte migration (100); regulation of endothelial cell migration (97); regulation of epithelial cell migration (34); regulation of fibroblast migration (16); regulation of smooth muscle cell migration (18); positive regulation of cell migration (276); negative regulation of cell migration (128); regulation of trophoblast cell migration (9); regulation of wound healing, spreading of epidermal cells (5); regulation of glial cell migration (3); regulation of substrate-dependent cell migration, cell attachment to substrate (1); regulation of cell chemotaxis to fibroblast growth factor (5); regulation of cardiac neural crest cell migration involved in outflow tract morphogenesis (3); regulation of mesenchymal stem cell migration (1); regulation of hematopoietic stem cell migration (1); regulation of metanephric mesenchymal cell migration (3); regulation of neuron migration (21)
